microRNA set: GO0016021 integral to membrane
Species: Mus musculus
Database: miEAA, miRWalk GO mature

microRNAs (105):
mmu-let-7b-5p mmu-let-7d-5p mmu-let-7e mmu-let-7e-5p mmu-miR-101a-3p mmu-miR-103-3p mmu-miR-106b-5p mmu-miR-107-3p mmu-miR-122-5p mmu-miR-124-3p mmu-miR-125a-5p mmu-miR-125b-5p mmu-miR-127-3p mmu-miR-128-3p mmu-miR-133a-3p mmu-miR-135a-5p mmu-miR-135b-5p mmu-miR-136-5p mmu-miR-140-5p mmu-miR-141-3p mmu-miR-142a-3p mmu-miR-144-3p mmu-miR-145a-5p mmu-miR-146a-5p mmu-miR-149-5p
mmu-miR-150-5p mmu-miR-155-5p mmu-miR-15a-5p mmu-miR-16-5p mmu-miR-17-5p mmu-miR-181a-5p mmu-miR-181b-5p mmu-miR-184-3p mmu-miR-190a-5p mmu-miR-194-5p mmu-miR-195a-5p mmu-miR-199a-5p mmu-miR-19b-3p mmu-miR-1a-3p mmu-miR-200a-3p mmu-miR-200b-3p mmu-miR-200c-3p mmu-miR-205-5p mmu-miR-206-3p mmu-miR-20a-5p mmu-miR-210-3p mmu-miR-219a-5p mmu-miR-21a-5p mmu-miR-221-3p mmu-miR-222-3p
mmu-miR-223-3p mmu-miR-23b-3p mmu-miR-24-3p mmu-miR-26a-5p mmu-miR-27a-3p mmu-miR-27b-3p mmu-miR-296-5p mmu-miR-297a-5p mmu-miR-298-5p mmu-mir-29a mmu-miR-29a-3p mmu-miR-29b-3p mmu-miR-29c-3p mmu-miR-301b-3p mmu-miR-30a-5p mmu-miR-30e-5p mmu-miR-31-5p mmu-miR-32-5p mmu-miR-324-3p mmu-miR-324-5p mmu-miR-326-3p mmu-miR-328-3p mmu-miR-33-5p mmu-miR-340-5p mmu-miR-34a-5p
mmu-miR-34b-5p mmu-miR-34c-5p mmu-miR-351-5p mmu-miR-362-5p mmu-miR-370-3p mmu-miR-375-3p mmu-miR-425-5p mmu-miR-429-3p mmu-miR-431-5p mmu-miR-433-3p mmu-miR-433-5p mmu-miR-434-3p mmu-miR-434-5p mmu-miR-449a-5p mmu-miR-451a mmu-miR-455-3p mmu-miR-466h-5p mmu-miR-471-5p mmu-mir-483 mmu-miR-494-3p mmu-miR-503-5p mmu-miR-541-5p mmu-miR-665-3p mmu-miR-706 mmu-miR-708-5p
mmu-miR-758-3p mmu-miR-7b-5p mmu-miR-9-5p mmu-miR-93-5p mmu-miR-96-5p
